Compound: vitamin d and analogues
Species: Homo sapiens
Database: DGIdb

Targets (4):
- REN (renin): PharmGKB
- UGT1A3 (UDP glucuronosyltransferase family 1 member A3): PharmGKB
- UGT1A4 (UDP glucuronosyltransferase family 1 member A4): PharmGKB
- VDR (vitamin D receptor): PharmGKB
